Flot2
Mus musculus, miEAA, miRTarBase mature

microRNAs (2):
- mmu-miR-124-3p
- mmu-miR-15a-5p
